Gene set: sphingolipid biosynthetic process (GO:0030148)
Species: Danio rerio
Database: FishEnrichr library GO Biological Process GeneRIF Predicted zscore
Set type: genes predicted for the term from their co-expression with genes already linked to it

Genes (85):
- ackr3b (atypical chemokine receptor 3b)
- ajuba (ajuba LIM protein)
- akap12b (A-kinase anchoring protein 12b)
- akt2 (AKT serine/threonine kinase 2)
- alcamb (activated leukocyte cell adhesion molecule b)
- amotl2a (angiomotin like 2a)
- arf1 (ARF GTPase 1)
- boc (BOC cell adhesion associated, oncogene regulated)
- cad (carbamoyl-phosphate synthetase 2, aspartate transcarbamylase, and dihydroorotase)
- carm1 (coactivator associated arginine methyltransferase 1)
- chrd (chordin)
- crabp2b (cellular retinoic acid binding protein 2, b)
- csad (cysteine sulfinic acid decarboxylase)
- ctnna1 (catenin alpha 1)
- cyp26b1 (cytochrome P450 family 26 subfamily B member 1)
- cyp2aa9 (cytochrome P450, family 2, subfamily AA, polypeptide 9)
- dlc (deltaC)
- dusp6 (dual specificity phosphatase 6)
- dvl2 (dishevelled segment polarity protein 2)
- efnb2b (ephrin B2b)
- elavl1a (ELAV like RNA binding protein 1a)
- ephb4b (eph receptor B4b)
- etv4 (ETS variant transcription factor 4)
- fabp7a (fatty acid binding protein 7, brain, a)
- fbl (fibrillarin rRNA 2'-O-methyltransferase)
- fgfr1a (fibroblast growth factor receptor 1a)
- foxa3 (forkhead box A3)
- frem1b (Fras1 related extracellular matrix 1b)
- ftr82 (finTRIM family, member 82)
- fzd7a (frizzled class receptor 7a)
- gata6 (GATA binding protein 6)
- gja1b (gap junction protein alpha 1b)
- gli2b (GLI family zinc finger 2b)
- gna13b (G protein subunit alpha 13b)
- gpc4 (glypican 4)
- grhl1 (grainyhead like transcription factor 1)
- grhl3 (grainyhead like transcription factor 3)
- gspt1l (G1 to S phase transition 1, like)
- heatr1 (HEAT repeat containing 1)
- id1 (inhibitor of DNA binding 1, HLH protein)
- igf2bp1 (insulin like growth factor 2 mRNA binding protein 1)
- inppl1a (inositol polyphosphate phosphatase like 1a)
- ism1 (isthmin 1)
- jdp2b (Jun dimerization protein 2b)
- jun (Jun proto-oncogene, AP-1 transcription factor subunit)
- klf17 (KLF transcription factor 17)
- krt8 (keratin 8)
- lama1 (laminin subunit alpha 1)
- lamb1a (laminin subunit beta 1a)
- mthfd1b (methylenetetrahydrofolate dehydrogenase (NADP+ dependent) 1b)
- mttp (microsomal triglyceride transfer protein)
- mych (myelocytomatosis oncogene homolog)
- nog2 (noggin 2)
- nolc1 (nucleolar and coiled-body phosphoprotein 1)
- notch3 (notch receptor 3)
- nucleolin (nucleolin multifunctional protein)
- panx1a (pannexin 1a)
- pard6gb (par-6 family cell polarity regulator gamma b)
- pcna (proliferating cell nuclear antigen)
- prpf8 (pre-mRNA processing factor 8)
- ptbp1a (polypyrimidine tract binding protein 1a)
- rab11a (RAB11a, member RAS oncogene family)
- rad21a (RAD21 cohesin complex component a)
- ror2 (receptor tyrosine kinase-like orphan receptor 2)
- sae1 (SUMO1 activating enzyme subunit 1)
- sec24d (SEC24 homolog D, COPII coat complex component)
- selenon (selenoprotein N)
- sfrp1a (secreted frizzled-related protein 1a)
- slc16a1b (solute carrier family 16 member 1b)
- slc1a2b (solute carrier family 1 member 2b)
- slc43a1a (solute carrier family 43 member 1a)
- slc4a4a (solute carrier family 4 member 4a)
- smarca4a (SWI/SNF related BAF chromatin remodeling complex subunit ATPase 4a)
- smo (smoothened, frizzled class receptor)
- snai1a (snail family zinc finger 1a)
- sox19a (SRY-box transcription factor 19a)
- sox2 (SRY-box transcription factor 2)
- tcf3a (transcription factor 3a)
- tfap2a (transcription factor AP-2 alpha)
- vangl2 (VANGL planar cell polarity protein 2)
- wee1 (WEE1 G2 checkpoint kinase)
- wls (Wnt ligand secretion mediator)
- wnt5b (wingless-type MMTV integration site family, member 5b)
- yap1 (Yes1 associated transcriptional regulator)
- ybx1 (Y box binding protein 1)
